Organism: Xenopus laevis
Source: Gene Ontology annotations
Aspect: molecular function
Evidence codes: IEA electronic annotation

Genes annotated directly (1):
- flad1.L (flavin adenine dinucleotide synthetase 1 L homeolog): enables, IEA

GO term: FMN adenylyltransferase activity
Catalysis of the reaction: ATP + FMN = diphosphate + FAD.
Identifier: GO:0003919
Synonyms: ATP:FMN adenylyltransferase activity
Parent terms: is a adenylyltransferase activity
